# GOBP_OOGENESIS

Organism: Homo sapiens
Source: MSigDB 2026.2.Hs, GO biological process

oogenesis

Members (68):
- AMH (anti-Mullerian hormone)
- ANG (angiogenin)
- BMPR1B (bone morphogenetic protein receptor type 1B)
- BNC1 (basonuclin zinc finger protein 1)
- C14orf39 (chromosome 14 open reading frame 39)
- CCNB1 (cyclin B1)
- DCAF13 (DDB1 and CUL4 associated factor 13)
- EDN1 (endothelin 1)
- EDNRA (endothelin receptor type A)
- EREG (epiregulin)
- FIGLA (folliculogenesis specific bHLH transcription factor)
- FMN2 (formin 2)
- FOXL2 (forkhead box L2)
- HORMAD1 (HORMA domain containing 1)
- IGF1 (insulin like growth factor 1)
- IHO1 (interactor of HORMAD1 1)
- IL12B (interleukin 12B)
- KAT8 (lysine acetyltransferase 8)
- KMT2D (lysine methyltransferase 2D)
- LSM14B (LSM family member 14B)
- MARF1 (meiosis regulator and mRNA stability factor 1)
- MDK (midkine)
- MEI4 (meiotic double-stranded break formation protein 4)
- MEIOC (meiosis specific with coiled-coil domain)
- MEIOSIN (meiosis initiator)
- METTL3 (methyltransferase 3, N6-adenosine-methyltransferase complex catalytic subunit)
- MOS (MOS proto-oncogene, serine/threonine kinase)
- NANOS1 (nanos C2HC-type zinc finger 1)
- NANOS2 (nanos C2HC-type zinc finger 2)
- NANOS3 (nanos C2HC-type zinc finger 3)
- NPM2 (nucleophosmin/nucleoplasmin 2)
- NPPC (natriuretic peptide C)
- NPR2 (natriuretic peptide receptor 2)
- OOSP2 (oocyte secreted protein 2)
- PABPC1L (poly(A) binding protein cytoplasmic 1 like)
- PABPC4L (poly(A) binding protein cytoplasmic 4 like)
- PDE3A (phosphodiesterase 3A)
- PIWIL2 (piwi like RNA-mediated gene silencing 2)
- PLD6 (phospholipase D family member 6)
- PTN (pleiotrophin)
- RAB24 (RAB24, member RAS oncogene family)
- RBM46 (RNA binding motif protein 46)
- REC114 (REC114 meiotic recombination protein)
- RXFP2 (relaxin family peptide receptor 2)
- SIRT2 (sirtuin 2)
- SOHLH1 (spermatogenesis and oogenesis specific basic helix-loop-helix 1)
- SOHLH2 (spermatogenesis and oogenesis specific basic helix-loop-helix 2)
- STRA8 (stimulated by retinoic acid 8)
- TDRD1 (tudor domain containing 1)
- TDRD5 (tudor domain containing 5)
- TDRD6 (tudor domain containing 6)
- TDRD7 (tudor domain containing 7)
- TDRKH (tudor and KH domain containing)
- TNFAIP6 (TNF alpha induced protein 6)
- TRIP13 (thyroid hormone receptor interactor 13)
- TUBB8 (tubulin beta 8 class VIII)
- TUT4 (terminal uridylyl transferase 4)
- TUT7 (terminal uridylyl transferase 7)
- WASHC5 (WASH complex subunit 5)
- WEE2 (WEE2 oocyte meiosis inhibiting kinase)
- YBX2 (Y-box binding protein 2)
- YTHDC2 (YTH N6-methyladenosine RNA binding protein C2)
- YTHDF2 (YTH N6-methyladenosine RNA binding protein F2)
- ZAR1 (zygote arrest 1)
- ZAR1L (zygote arrest 1 like)
- ZGLP1 (zinc finger GATA like protein 1)
- ZNF830 (zinc finger protein 830)
- ZP3 (zona pellucida glycoprotein 3)

Exact source: GO:0048477
